Relations of Homo sapiens ANKUB1 in curated interaction databases, through Pathway Commons

ANKUB1 interacts with TRIM25 (BioGRID) [PMID 29117863].